microRNA set: ventricular septum development (GO:0003281)
Species: Rattus norvegicus
Database: miEAA, GO Annotations indirect mature

microRNAs (1):
rno-miR-1-3p
